microRNA set: MLLT4-AS1
Species: Homo sapiens
Database: miEAA, NPInter mature

microRNAs (2):
hsa-miR-129-5p, hsa-miR-543
